Phenotype: decreased protein localization to cytoplasm
Species: Schizosaccharomyces pombe
Database: PomBase single-locus phenotype annotations
Description: A cell phenotype observed in the vegetative growth phase of the life cycle in which the localization of a protein to the cytoplasm is decreased.
Identifier: FYPO:0006099
Synonyms: decreased protein localisation to cytoplasm; decreased protein localization to cytoplasm during vegetative growth; reduced protein localization to cytoplasm
Parent terms: is a abnormal protein localization to cytoplasm
Child terms with annotated genes: decreased protein localization to cytoplasm, with protein mislocalized to nucleus (5); decreased protein localization to cytoplasm during mitotic telophase (1)

Genes whose perturbation gives this phenotype (1):
- sre1 (transcription factor Sre1): sre1-N (partial_amino_acid_deletion, Not assayed or wild type, microscopy) PMID:21481773

Further genes annotated to more specific terms (6):
alp14, alp7, etd1, grx4, php4, ump1
